Cell type: Dopamine progenitor cell, Midbrain
Species: Mus musculus
Database: CellMarker 2.0
Papers: Transcriptional Profiling of Xenogeneic Transplants: Examining Human Pluripotent Stem Cell-Derived Grafts in the Rodent Brain. Stem cell reports 2019 (PMID 31680060)
Tissue: Midbrain
Condition: normal

Marker genes (4):
- Foxa2 (forkhead box A2): experiment (PMID 31680060)
- Lmx1a (LIM homeobox transcription factor 1 alpha): experiment (PMID 31680060)
- Neurog2 (neurogenin 2): experiment (PMID 31680060)
- Otx2 (orthodenticle homeobox 2): experiment (PMID 31680060)
